Pyrimidine Metabolism
Homo sapiens, Harmonizome dataset PANTHER Pathways

Link: http://www.pantherdb.org/pathway/pathDetail.do?clsAccession=P02771
Set type: pathway
Association: protein-pathway associations from curated pathways
Measurement: association by literature curation

Genes (10):
NT5E DPYSL3 DPYSL2 DPYSL5 ALDH6A1 UPB1 CDA ABAT DPYD DPYS
